Organism: Homo sapiens
Source: Enrichr library Cancer Cell Line Encyclopedia
Set type: genes highly expressed in a cancer cell line relative to other lines
Resource: https://portals.broadinstitute.org/ccle/home

Genes (201):
AAGAB, ABCC6, ABHD2, ABO, ACOT11, AGR3, AKR1C4, ALDH3A1, ANK1, ANKRD40CL, ANKS4B, ANXA13, AOC1, ARHGAP27P1, ARHGDIG, ARIH1, ASB11, ASCL2, ASPRV1, ATG16L1, B3GALT2, BAIAP3, BMP4, BTBD16, C6orf15,
CA6, CABP1, CALML4, CANT1, CAPN8, CAPN9, CASP14L, CC2D2B, CDH17, CDX1, CEACAM1, CHST4, CIDEC, CLBA1, CLDN18, CLDND2, CLRN3, COLCA1, COMMD4, COX5A, CPO, CRYL1, CSK, CTSE, CYB5B,
CYP3A5, DAO, DEFA6, DIO3, DIO3OS, DMTN, DPEP1, EDAR, EDC3, EEPD1, EPHB6, EPS8L3, ERN2, F5, FABP1, FAM194C, FAM219B, FAM234A, FASLG, FBXL6, FGB, FGD5, FGF3, FHIP1B, FOXA3,
FUT2, GIPC2, GLYCTK, GPR17, GRIN3B, HAPLN2, HEPH, HLCS, HTR1B, IFNA1, IFNE, IFT88, IL20RA, IMP3, ITPK1-AS1, IZUMO2, KCNK10, KLK10, KLK6, KRT20, LCN12, LEMD1, LGALS4, LGR5, LIPC,
LOC100505784, LOC100505839, LOC100507058, LOC338963, LOC646627, LOC730102, LRCH1, LRRC56, LRRC66, LYSMD4, LYZ, MAN2C1, MAOB, MMP28, MOGAT3, MPI, MSLN, MST1L, MUC5AC, MXD1, MYBPC1, NAA30, NEIL1, NKAIN3, NKD1,
NOS3, NOTUM, NOXO1, NR0B2, NR1H3, NR1I2, NR6A1, NTSR1, OR2S2, OTUB2, PGLYRP3, PHGR1, PIWIL4, PLA2G2A, PLA2R1, PON1, PON3, POU2AF3, PPCDC, PPP1R12B, PPP1R1B, PPP1R36, PRAP1, PRMT2IP, PTPN9,
RAB11A, RDH12, REG4, RIPK3, RPP25, SAXO5, SCAMP2, SEC16B, SEMA4G, SENP8, SFTPA2, SGK2, SIN3A, SLC15A1, SLC2A2, SLC35D3, SLC3A1, SLC52A3, SLC7A9, SLCO2B1, SNORC, SNUPN, SNX33, SPATA13, SPHK2,
SPINK4, SPNS2, ST18, SYNPR, SYT8, TFF2, TFF3, TLDC2, TM4SF4, TMC7, TMEM176A, TMEM176B, TMPRSS2, TNFRSF10C, TRAV39, TRIM15, TUBAL3, UBL7, ULK3, USH1C, VSIG1, XK, XPO4, ZBTB7C, ZC2HC1C,
ZDHHC8BP

Gene list: OCUM1 STOMACH
